Zfp281 (zinc finger protein 281)
Mus musculus, TransmiR v3, ChIP-seq

Level 1: binding at a predicted promoter (280):
mmu-let-7f-2 mmu-mir-101c mmu-mir-107 mmu-mir-10a mmu-mir-10b mmu-mir-1190 mmu-mir-1191a mmu-mir-1191b mmu-mir-1195 mmu-mir-1199 mmu-mir-12178 mmu-mir-12180 mmu-mir-12181 mmu-mir-12191 mmu-mir-12192 mmu-mir-12193 mmu-mir-12194 mmu-mir-12197 mmu-mir-12200 mmu-mir-12201 mmu-mir-12202 mmu-mir-12206 mmu-mir-124-1 mmu-mir-124-2 mmu-mir-124-3
mmu-mir-1247 mmu-mir-125b-1 mmu-mir-125b-2 mmu-mir-126a mmu-mir-128-2 mmu-mir-130c mmu-mir-132 mmu-mir-135a-1 mmu-mir-135b mmu-mir-138-2 mmu-mir-141 mmu-mir-142a mmu-mir-142b mmu-mir-143 mmu-mir-145a mmu-mir-146b mmu-mir-150 mmu-mir-181c mmu-mir-181d mmu-mir-1893 mmu-mir-1895 mmu-mir-1900 mmu-mir-1901 mmu-mir-1905 mmu-mir-1906-1
mmu-mir-1927 mmu-mir-1934 mmu-mir-1938 mmu-mir-193a mmu-mir-1941 mmu-mir-1942 mmu-mir-1945 mmu-mir-1946b mmu-mir-1947 mmu-mir-1948 mmu-mir-1955 mmu-mir-1963 mmu-mir-196a-1 mmu-mir-1970b mmu-mir-1982 mmu-mir-200c mmu-mir-203 mmu-mir-203b mmu-mir-204 mmu-mir-212 mmu-mir-219a-1 mmu-mir-219b mmu-mir-21c mmu-mir-23b mmu-mir-24-1
mmu-mir-26a-1 mmu-mir-26b mmu-mir-27b mmu-mir-297a-1 mmu-mir-301a mmu-mir-3057 mmu-mir-3074-2 mmu-mir-3075 mmu-mir-3078 mmu-mir-3079 mmu-mir-3083 mmu-mir-3083b mmu-mir-3086 mmu-mir-3089 mmu-mir-3092 mmu-mir-3097 mmu-mir-3098 mmu-mir-3103 mmu-mir-3104 mmu-mir-3113 mmu-mir-324 mmu-mir-326 mmu-mir-335 mmu-mir-338 mmu-mir-339
mmu-mir-343 mmu-mir-3473e mmu-mir-3475 mmu-mir-3535 mmu-mir-3620 mmu-mir-378a mmu-mir-449a mmu-mir-449b mmu-mir-449c mmu-mir-455 mmu-mir-483 mmu-mir-484 mmu-mir-486a mmu-mir-488 mmu-mir-490 mmu-mir-497b mmu-mir-505 mmu-mir-5098 mmu-mir-5104b mmu-mir-5106 mmu-mir-5112 mmu-mir-5119 mmu-mir-5121 mmu-mir-5124a mmu-mir-5128
mmu-mir-5129 mmu-mir-5133 mmu-mir-5135 mmu-mir-5136 mmu-mir-5615-1 mmu-mir-5619 mmu-mir-5620 mmu-mir-5627 mmu-mir-568 mmu-mir-592 mmu-mir-615 mmu-mir-6236 mmu-mir-6345 mmu-mir-6347 mmu-mir-6352 mmu-mir-6367 mmu-mir-6369 mmu-mir-6374 mmu-mir-6383 mmu-mir-6391 mmu-mir-6392 mmu-mir-6394 mmu-mir-6399 mmu-mir-6402 mmu-mir-6405
mmu-mir-6409 mmu-mir-6413 mmu-mir-6537 mmu-mir-6539 mmu-mir-6540 mmu-mir-6546 mmu-mir-672 mmu-mir-6769b mmu-mir-678 mmu-mir-688 mmu-mir-6896 mmu-mir-6902 mmu-mir-6906 mmu-mir-6907 mmu-mir-6911 mmu-mir-6914 mmu-mir-6915 mmu-mir-6916 mmu-mir-6918 mmu-mir-692-2 mmu-mir-6920 mmu-mir-6921 mmu-mir-6922 mmu-mir-6925 mmu-mir-6926
mmu-mir-6927 mmu-mir-6930 mmu-mir-6932 mmu-mir-6935 mmu-mir-6941 mmu-mir-6945 mmu-mir-6948 mmu-mir-695 mmu-mir-6953 mmu-mir-6956 mmu-mir-6957 mmu-mir-6959 mmu-mir-6961 mmu-mir-6962 mmu-mir-6973b mmu-mir-6977 mmu-mir-6980 mmu-mir-6981 mmu-mir-6986 mmu-mir-6987 mmu-mir-6990 mmu-mir-6995 mmu-mir-6999 mmu-mir-700 mmu-mir-7003
mmu-mir-7004 mmu-mir-701 mmu-mir-7011 mmu-mir-7012 mmu-mir-7014 mmu-mir-702 mmu-mir-7020 mmu-mir-7023 mmu-mir-7025 mmu-mir-7031 mmu-mir-7034 mmu-mir-7035 mmu-mir-7039 mmu-mir-7044 mmu-mir-7048 mmu-mir-705 mmu-mir-7052 mmu-mir-7053 mmu-mir-7055 mmu-mir-7057 mmu-mir-7059 mmu-mir-7060 mmu-mir-7065 mmu-mir-7067 mmu-mir-707
mmu-mir-7072 mmu-mir-7076 mmu-mir-7077 mmu-mir-7078 mmu-mir-708 mmu-mir-7083 mmu-mir-7087 mmu-mir-7090 mmu-mir-7091 mmu-mir-7117 mmu-mir-7118 mmu-mir-721 mmu-mir-7211 mmu-mir-7212 mmu-mir-7213 mmu-mir-7216 mmu-mir-7223 mmu-mir-7226 mmu-mir-7227 mmu-mir-7229 mmu-mir-7235 mmu-mir-7237 mmu-mir-759 mmu-mir-762 mmu-mir-7653
mmu-mir-7658 mmu-mir-7664 mmu-mir-7667 mmu-mir-7671 mmu-mir-7672 mmu-mir-7673 mmu-mir-7682 mmu-mir-7688 mmu-mir-770 mmu-mir-7a-2 mmu-mir-804 mmu-mir-8091 mmu-mir-8099-1 mmu-mir-8099-2 mmu-mir-8110 mmu-mir-8111 mmu-mir-8116 mmu-mir-8119 mmu-mir-8120 mmu-mir-873a mmu-mir-876 mmu-mir-9-2 mmu-mir-9-3 mmu-mir-92b mmu-mir-935
mmu-mir-9718 mmu-mir-9769 mmu-mir-98 mmu-mir-9b-1 mmu-mir-9b-3

Level 2: binding at a promoter supported by high-throughput data (415):
mmu-mir-6947, mmu-mir-466b-3, mmu-mir-193b, mmu-mir-17, mmu-mir-7056, mmu-mir-3062, mmu-mir-6965, mmu-mir-1931, mmu-mir-125a, mmu-mir-7051, mmu-mir-7659, mmu-mir-467a-1, mmu-mir-6403, mmu-mir-322, mmu-mir-1306, mmu-mir-467b, mmu-mir-3106, mmu-mir-551b, mmu-mir-7674, mmu-mir-6335, mmu-mir-92a-1, mmu-mir-3967, mmu-mir-320, mmu-mir-669i, mmu-mir-466b-4,
mmu-mir-103-1, mmu-mir-188, mmu-mir-532, mmu-mir-489, mmu-mir-466f-1, mmu-mir-8114, mmu-mir-7028, mmu-mir-874, mmu-let-7a-2, mmu-mir-149, mmu-mir-709, mmu-mir-18a, mmu-mir-7089, mmu-mir-211, mmu-mir-7648, mmu-mir-486b, mmu-mir-693, mmu-mir-6976, mmu-mir-466b-7, mmu-mir-7675, mmu-mir-1668, mmu-mir-669d, mmu-mir-467c, mmu-mir-429, mmu-mir-3109,
mmu-mir-546, mmu-mir-7668, mmu-mir-6899, mmu-mir-295, mmu-mir-297a-2, mmu-mir-6967-1, mmu-mir-7001, mmu-let-7a-1, mmu-mir-669f, mmu-mir-3084-1, mmu-mir-7687, mmu-mir-1231, mmu-mir-7027, mmu-mir-3112, mmu-mir-669a-4, mmu-mir-7a-1, mmu-mir-719, mmu-mir-7214, mmu-mir-362, mmu-mir-3101, mmu-mir-6968, mmu-mir-8107, mmu-mir-6910, mmu-mir-669a-2, mmu-mir-7018,
mmu-mir-9-1, mmu-mir-1967, mmu-mir-5125, mmu-mir-28a, mmu-mir-6963, mmu-mir-669d-2, mmu-mir-22, mmu-mir-3154, mmu-mir-669a-10, mmu-mir-186, mmu-mir-7013, mmu-mir-7663, mmu-mir-1956, mmu-mir-704, mmu-mir-350, mmu-mir-6917, mmu-mir-133a-2, mmu-mir-500, mmu-mir-6967-2, mmu-mir-8115, mmu-mir-669o, mmu-mir-3088, mmu-mir-1933, mmu-mir-669h, mmu-mir-6979,
mmu-mir-466c-1, mmu-mir-182, mmu-mir-6538, mmu-mir-7075, mmu-mir-15b, mmu-mir-8104, mmu-mir-1a-1, mmu-mir-351, mmu-mir-466b-5, mmu-mir-6904, mmu-mir-466f-2, mmu-mir-26a-2, mmu-mir-669k, mmu-mir-6353, mmu-mir-8112, mmu-mir-15a, mmu-mir-466n, mmu-mir-5120, mmu-mir-6991, mmu-mir-669a-8, mmu-mir-467a-8, mmu-mir-669g, mmu-mir-6964, mmu-mir-5618, mmu-mir-692-1,
mmu-mir-7026, mmu-mir-1960, mmu-mir-20b, mmu-mir-7036b, mmu-mir-92a-2, mmu-mir-1950, mmu-mir-3960, mmu-let-7e, mmu-mir-3473g, mmu-mir-205, mmu-mir-466d, mmu-mir-3064, mmu-mir-669m-1, mmu-mir-466c-2, mmu-mir-3093, mmu-mir-669a-5, mmu-mir-7231, mmu-mir-7047, mmu-mir-199b, mmu-mir-1b, mmu-mir-669m-2, mmu-mir-450a-2, mmu-mir-425, mmu-mir-5116, mmu-mir-2861,
mmu-mir-19b-2, mmu-mir-19a, mmu-mir-7666, mmu-mir-1951, mmu-mir-8118, mmu-mir-7578, mmu-mir-7655, mmu-mir-1224, mmu-mir-5623, mmu-mir-690, mmu-mir-1291, mmu-mir-7115, mmu-mir-1898, mmu-mir-1903, mmu-mir-16-1, mmu-mir-1957a, mmu-let-7g, mmu-mir-34b, mmu-mir-7093, mmu-mir-669a-1, mmu-mir-99b, mmu-mir-6984, mmu-mir-18b, mmu-mir-6971, mmu-mir-676,
mmu-mir-7669, mmu-mir-7054, mmu-mir-450b, mmu-mir-466m, mmu-mir-664, mmu-mir-467e, mmu-mir-6998, mmu-mir-6931, mmu-mir-7006, mmu-mir-466b-8, mmu-mir-7116, mmu-mir-208b, mmu-mir-1249, mmu-mir-294, mmu-mir-8103, mmu-let-7f-1, mmu-mir-5621, mmu-mir-7665, mmu-mir-669a-9, mmu-mir-7024, mmu-mir-760, mmu-mir-6975, mmu-mir-3061, mmu-mir-7061, mmu-mir-466e,
mmu-mir-3099, mmu-mir-652, mmu-mir-330, mmu-mir-7040, mmu-mir-365-1, mmu-mir-191, mmu-mir-467a-6, mmu-mir-669j, mmu-mir-195a, mmu-let-7d, mmu-mir-669b, mmu-mir-20a, mmu-mir-466p, mmu-mir-7036a, mmu-mir-297a-3, mmu-mir-218-2, mmu-mir-1907, mmu-mir-6946, mmu-mir-5134, mmu-mir-291a, mmu-mir-24-2, mmu-mir-3473f, mmu-mir-219c, mmu-mir-7081, mmu-mir-450a-1,
mmu-mir-196b, mmu-mir-128-1, mmu-mir-3094, mmu-mir-1894, mmu-mir-3077, mmu-mir-153, mmu-mir-6988, mmu-mir-7016, mmu-mir-200a, mmu-mir-466l, mmu-mir-6950, mmu-mir-32, mmu-mir-6938, mmu-mir-5123, mmu-mir-467a-2, mmu-mir-5113, mmu-mir-6994, mmu-mir-467a-5, mmu-mir-669p-2, mmu-mir-503, mmu-mir-698, mmu-mir-1892, mmu-mir-744, mmu-mir-106a, mmu-mir-6241,
mmu-mir-7063, mmu-mir-33, mmu-mir-497a, mmu-mir-297a-4, mmu-mir-669a-12, mmu-mir-7017, mmu-mir-297c, mmu-mir-467a-4, mmu-mir-207, mmu-mir-877, mmu-mir-466b-1, mmu-mir-8101, mmu-mir-7022, mmu-mir-7000, mmu-mir-8106, mmu-mir-7661, mmu-mir-27a, mmu-mir-466c-3, mmu-mir-6928, mmu-mir-466b-2, mmu-mir-6905, mmu-mir-34c, mmu-mir-1198, mmu-mir-30e, mmu-mir-3474,
mmu-mir-3084-2, mmu-mir-6960, mmu-mir-6955, mmu-mir-669c, mmu-mir-697, mmu-mir-7225, mmu-mir-501, mmu-mir-466q, mmu-mir-7224, mmu-mir-7074, mmu-mir-7660, mmu-mir-6903, mmu-mir-3076, mmu-mir-6951, mmu-mir-467d, mmu-mir-5130, mmu-mir-467a-7, mmu-mir-466a, mmu-mir-6897, mmu-mir-6942, mmu-mir-6989, mmu-mir-3058, mmu-mir-16-2, mmu-mir-6992, mmu-mir-7045,
mmu-mir-7009, mmu-mir-6900, mmu-mir-466o, mmu-mir-292a, mmu-mir-8092, mmu-mir-3060, mmu-mir-8093, mmu-mir-466g, mmu-mir-7082, mmu-mir-101a, mmu-mir-7068, mmu-mir-467a-10, mmu-mir-6400, mmu-mir-1966, mmu-mir-8090, mmu-mir-3473d, mmu-mir-7677, mmu-mir-100, mmu-mir-7084, mmu-mir-669a-7, mmu-mir-3618, mmu-mir-7069, mmu-mir-8100, mmu-mir-21b, mmu-mir-1968,
mmu-mir-669e, mmu-mir-183, mmu-mir-23a, mmu-mir-8095, mmu-mir-669a-11, mmu-mir-7073, mmu-mir-7236, mmu-mir-30d, mmu-mir-5114, mmu-mir-5617, mmu-mir-3569, mmu-mir-1843a, mmu-mir-3063, mmu-mir-7005, mmu-mir-345, mmu-mir-293, mmu-mir-467a-9, mmu-mir-30c-1, mmu-mir-8098, mmu-mir-7652, mmu-mir-21a, mmu-mir-467a-3, mmu-mir-3081, mmu-mir-1929, mmu-mir-93,
mmu-mir-7243, mmu-mir-290a, mmu-mir-5100, mmu-mir-210, mmu-mir-3108, mmu-mir-96, mmu-mir-7015, mmu-mir-686, mmu-mir-291b, mmu-mir-130a, mmu-mir-297b, mmu-mir-491, mmu-mir-694, mmu-mir-598, mmu-mir-466h, mmu-mir-466b-6, mmu-mir-6966, mmu-mir-6541, mmu-mir-7042, mmu-mir-9768, mmu-mir-1839, mmu-mir-1843b, mmu-mir-423, mmu-mir-8094, mmu-mir-6924,
mmu-mir-5122, mmu-mir-653, mmu-mir-3102, mmu-mir-7071, mmu-mir-363, mmu-mir-28c, mmu-mir-669l, mmu-mir-200b, mmu-mir-6387, mmu-mir-25, mmu-mir-1962, mmu-mir-8102, mmu-mir-19b-1, mmu-mir-872, mmu-mir-7670, mmu-mir-7066, mmu-mir-6997, mmu-mir-761, mmu-mir-6970, mmu-mir-6919, mmu-mir-6937, mmu-mir-6898, mmu-mir-669a-3, mmu-mir-669a-6, mmu-mir-6944,
mmu-mir-466f-3, mmu-mir-7b, mmu-mir-7219, mmu-let-7i, mmu-mir-706, mmu-mir-106b, mmu-mir-6943, mmu-mir-3067, mmu-mir-3971, mmu-mir-6958, mmu-mir-542, mmu-mir-669p-1, mmu-mir-6418, mmu-mir-3095, mmu-mir-3547
